ITK (Homo sapiens): relations recorded in MSigDB transcription factor motif sets

ITK has its expression controlled by ATF1; ATF3; CEBPB; LEF1; POU3F2.